Gene list: BL3196 (SIRT2)
Species: Homo sapiens
Database: Harmonizome dataset NURSA Protein Complexes
Set type: protein complex
Association: protein-protein complex associations by identification of protein in complex recovered using IP-MS
Measurement: protein complex by immuno-precipitation followed by mass spectrometry

Genes (243):
HNRNPA1, SRSF7, RCN1, SFPQ, DHX38, LUC7L2, EEF1G, DDX5, U2AF1, GATAD2A, CHLSN, POGZ, KDM5C, RPL13A, MTA1, PRPF19, H1-10, TFIP11, RBM25, GEMIN5, HNRNPU, SCAF11, SNRNP70, SRP14, PABPC1,
SNRNP40, IRF2BP1, RPL7A, ZBTB21, SYT5, YBX1, ZC3HAV1, ZGPAT, SRPK2, RPL14, NXF1, NOP16, HNRNPR, SERBP1, DHX9, PRPF6, C1orf35, CCAR1, SMNDC1, KHDRBS1, DDX3Y, HSPA1L, NUCLEOLIN, PUF60, PRPF31,
HNRNPAB, HSPB1, EHMT2, SF3A2, H1-3, BCL6, PSPC1, SNRPB2, RPL5, RPL8, H1-1, TUBA1C, SF3B3, DDX21, PAXBP1, DACT1, TOP2B, SF3A1, RPS2, HSPA5, PQBP1, NPC2, TJP1, YLPM1, IRF2BP2,
GATAD2B, CARMIL1, SF3B2, MYCBP2, TUBB4B, EIF6, METTL13, SNRPA1, CHD3, RPL9, RBM14, G3BP1, TUBB6, RPL13, RPL19, U2AF2, RPLP0, ALYREF, RPS9, TOP2A, MKI67, RBM39, SF3B4, TUBB, ILF3,
RBBP4, DDX3X, RPS4Y1, RIF1, XRN2, SMN1, HNRNPA2B1, CAPRIN1, C11orf40, DDX23, DDX50, DDX17, RPL17P39, CD2BP2, DHX15, NPM1, ILF2, RPL18, DDX42, HNRNPF, DDX46, ZC3H18, TUBA3E, CPD, RPL7,
NIFK, RBM6, POLR1E, ACTC1, SMU1, RPS6, SRRM1, CPSF6, RPS4X, SNRNP200, AADAT, TOP1, SNRPN, CHD4, PRPF4, HSP90AB1, BAG4, U2SURP, RPS7, RPL11, SNRPA, HSPA6, HSPA2, ZMYM4, USP39,
EWSR1, ZC3H4, RPL21, RPS3, TUBA1B, ZFR, LYAR, FBXW11, DCD, SF3B1, IK, RAVER1, PRP4K, FUS, NUDT21, YBX3, HDAC2, CHD5, RPL4, KIF23, RFC4, TFG, UGT1A3, NTHL1, SMARCE1,
HOMEZ, RPL3L, HNRNPH3, HSPA8, SFSWAP, MTA2, CHERP, RPL15, RBM10, BRIX1, DNAJC8, HSPA1B, PRPF8, RPL3, PRPF3, HNRNPD, DIDO1, EFTUD2, LOC653155, HNRNPUL1, SART1, RBBP7, SIRT2, RPL27, GTPBP4,
PTBP1, ACTL6A, CHAMP1, HNRNPK, SNRNP27, CPSF7, TARBP1, DMXL1, RPL10, MBD3, RPL10A, ARGLU1, RPS8, GPATCH11, MBD2, NPL, HNRNPA0, HDAC1, RFC2, TARDBP, EBNA1BP2, RBMXL1, FNBP4, EIF4A3, SF3A3,
SCAF4, RPS3A, RBM17, NUMA1, PRPF40A, RPL6, TAF15, SRPK1, MYBBP1A, TRIP13, SF1, PPP1R12A, TUBB2A, SQSTM1, B4GALT6, KIF20B, RPSA, NONO
